# ZNF747 (zinc finger protein 747)

Organism: Homo sapiens
Source: ChEA3 tissue library, endocrine glands
Content: genes co-expressed with the factor in samples of this tissue

Co-expressed genes (300):
NKAP, SLC25A34, RP11-195F19.5, SYNPO2L, ZNF566, ART3, CCDC200, CCDC163, PMS2P2, AC008694.3, RP11-211G3.2, MYPN, RHOJ, ASB15, CACNG1, ZIC4, FRG1HP, SLCO5A1, ERMAP, ZIC1, MED18, LIN37, MYOT, PTPN22, SMPX,
ZNF273, FAM9C, SVBP, SMTNL2, ACTC1, CCDC162P, AC074019.2, NSFL1C, PCDHA5, TUBBP6, PACSIN3, NEURL1, ABRA, RP11-6K23.1, AGBL1, CTD-2006C1.13, APIP, TMOD4, VPS51, ENPP7P2, TPTE2P5, ASB2, COX6A2, AP003419.11, MYL5,
AC068044.1, MRLN, RPS6P7, AC079753.4, TFDP2, SOX6, RP4-791K14.2, MYADML2, KNOP1, DNAAF19, ZNF23, EGFLAM, APOBEC2, TPCN2, MUSTN1, STAC3, IFT38, ACYP2, FAM74A3, CCDC192, ACSM5P1, RP11-111F5.5, TUBA3E, MRGPRF, CTNNBIP1,
MYF6, MATN1, ZNF578, INTS12, XIRP2, FXYD1, SHF, MRPL46, ANKRD2, HSD11B1, PITX2, PTCD2, SLC2A4, E2F4, TP63, MSI1, MSX1, TMEM258, TST, RPS2P46, FXYD6, CATIP, ATP6V1B1, TMEM62, ZNF326,
LMOD2, ZBTB45, BAD, KRT5, ITGA10, ITFG2, RBFOX1, CWC15, AC241377.1, FILIP1, PMS2P7, AL590762.11, RP11-844P9.2, PPDPFL, UQCR10, ZNF43, MRPS6, CLDND2, TNNC2, ZNRD2, RP11-79P5.3, ZC3H10, MCMDC2, MPST, MYOZ2,
MGAM, RP3-454G6.2, PGAM2, SGCG, ASB5, RP11-697N18.3, MS4A10, VAV1, KLHL34, ACTN3, ZNF345, ATP2A1, MYOG, ADRB3, SYNE4, DIPK1C, PRKY, SHLD1, TREHP1, INHCAP, COG7, ZNRF2P3, SLU7, RP11-475E11.9, SMIM26,
ANKRD36BP1, BPIFA4P, HNRNPCL3, SUPT20HL1, ANKRD23, SAXO1, H3-7, INCA1, CYCSP26, OR10AE3P, AC003002.4, ZRANB3, FXYD3, GTF2F2P2, MYL6B, CTD-3092A11.1, MLYCD, RP11-554D15.2, CRCT1, AGAP5, RP11-720N19.1, ST6GALNAC1, AC067940.1, ANKRD34C, ARHGEF39,
SETP3, MYH1, LRRC53, TGM7, HNRNPCL4, SOX21, MYLK4, CH17-124M20.1, SLC38A3, SEPTIN7P9, GNAT2, SDR42E2, DCP1A, TLK1P1, BCRP8, EIF4ENIF1, AC011295.1, CTD-3222D19.2, SUGT1P3, SLC71A3P, CH17-270A2.2, FAAP24, FAM182B, RP11-54F2.1, ERICH3,
GPR146, LONRF2P2, NDUFA2, AC026954.6, KSR2, SMIM31, ZNF22, CETN3, MLIP, LMOD3, RP11-797J4.1, CAMK2A, CEP41, C19orf81, CD300LG, RP11-434D12.1, OR2K2, ARHGAP11B, ZDHHC4, CHURC1, COQ7, CRYZL1, VSX1, ATP1A2, CHRND,
FPGT-TNNI3K, RP11-44F14.1, MYOM3, TMPRSS5, STYXL2, DES, CSPG4P5, TMPRSS11E, ANG, CCT6B, ROPN1, TIMM23B, TRIM6, LRRC14B, YPEL3, TRAV10, PMS2P1, VCF2, SEPTIN14, HOXA7, CHFR, RPS23P8, TULP1, CHCHD5, BMS1P1,
PKIA, GRIP2, CENPN, TMCO5B, DEFA4, LGSN, RP11-504P24.3, RP11-336N8.3, MAB21L1, RPL12P2, RP11-113C12.4, CDH15, KCTD21, FAM3D, AL022578.1, APOA5, FCF1P1, CLCA1, RP11-343C2.10, MYH6, SLA2, RP11-382B18.3, AC005077.8, DDX43, H2AJ,
CAGE1, H2AC10P, SSUH2, PKIB, RP11-311D14.1, CCDC34, SMIM1, OVCH2, MIPEPP3, PXT1, TRMT61B, CSRP3, CACNA1S, NANOGNBP2, SMYD1, KLF1, WEE2, RP11-180P8.5, HOXB7, FAM238A, FHL1, HOXA13, PKDCC, CERS3, ZNF816
